Organism: Rattus norvegicus
Source: Gene Ontology annotations
Aspect: biological process
Evidence codes: ISO sequence orthology

Genes annotated directly (2):
- Mir1 (microRNA 1): involved in, ISO
- Mir1a-1 (microRNA 1a-1): involved in, ISO

GO term: positive regulation of mesoderm formation
Any process that activates or increases the frequency, rate or extent of mesoderm formation.
Identifier: GO:1905904
Synonyms: up regulation of mesoderm formation; up-regulation of mesoderm formation; upregulation of mesoderm formation
Parent terms: is a regulation of mesoderm formation; is a positive regulation of mesoderm development
Regulates: positively regulates mesoderm formation
